Organism: Caenorhabditis elegans
Source: WormBase phenotype annotations

Genes whose perturbation gives this phenotype (2):
- rad-4: (allele) WBPaper00000565
- sgo-1 (Shugoshin): (RNAi) WBPaper00034684

Phenotype: low incidence male progeny
Lower numbers of male progeny occur in the population compared to control populations. In C. elegans, the low incidence of males phenotype in a self-fertilizing hermaphrodite population is a result of an decrease in X chromosome nondisjunction.
Identifier: WBPhenotype:0001665
Parent terms: is a X chromosome nondisjunction
